# GOBP_NEGATIVE_REGULATION_OF_AUTOPHAGY_OF_MITOCHONDRION

Organism: Homo sapiens
Source: MSigDB 2026.2.Hs, GO biological process

negative regulation of autophagy of mitochondrion

Members (9):
FBXL4 HTRA2 PINK1 PPTC7 RBX1 TSC2 TSPO USP30 VPS13C

Exact source: GO:1903147
